collagen trimer
Homo sapiens, Gene Ontology annotations

A protein complex consisting of three collagen chains assembled into a left-handed triple helix. These trimers typically assemble into higher order structures.

Identifier: GO:0005581
Parent terms: is a protein-containing complex
Child terms with annotated genes: fibrillar collagen trimer (12); FACIT collagen trimer (9); transmembrane collagen trimer (4); network-forming collagen trimer (9); multiplexin collagen trimer (2); von-Willerbrand-factor-A-domain-rich collagen trimer (7); collagen type XIX trimer (1); collagen type XXVI trimer (1)
Aspect: cellular component
Evidence codes: IEA electronic annotation; NAS non-traceable author statement; TAS traceable author statement

Genes annotated directly (4):
- COL14A1 (collagen type XIV alpha 1 chain): part of, NAS PMID:9427527
- COL18A1 (collagen type XVIII alpha 1 chain): part of, TAS PMID:10942434
- COL19A1 (collagen type XIX alpha 1 chain): part of, NAS PMID:7775380; TAS PMID:9143499
- COL10A1 (collagen type X alpha 1 chain): part of, TAS PMID:8554571

Genes annotated directly: part of, IEA (14):
COL5A1, COL4A2, COL1A2, COL4A1, COL5A2, COL11A1, COL4A4, COL4A3, COL1A1, COL4A6, COL3A1, COL4A5, COL2A1, LOX

Further genes annotated to more specific terms (28):
COL7A1 COL15A1 LUM COL9A1 COL20A1 COL13A1 COL22A1 COL27A1 COL17A1 COL25A1 COL26A1 COL9A3 COL21A1 COL16A1 COL9A2 COL23A1 COL28A1 COL8A1 COL6A1 COL6A3 COL12A1 COL24A1 COL6A5 COL5A3 COL6A6
COL11A2 COL6A2 COL8A2
